# 4-HYDROXY-3,5-DIMETHYL-5-(2-METHYL-BUTA-1,3-DIENYL)-5H-THIOPHEN-2-ONE

Organism: Homo sapiens
Source: DGIdb

Targets (5):
- POLH (DNA polymerase eta): DTC
- APEX1 (apurinic/apyrimidinic endodeoxyribonuclease 1): DTC
- RECQL (RecQ like helicase): DTC
- MPHOSPH8 (M-phase phosphoprotein 8): DTC
- POLB (DNA polymerase beta): DTC
